Disease: diphthamide deficiency syndrome 2
Species: Homo sapiens
Database: Rat Genome Database disease ontology annotations
Description: A diphthamide deficiency syndrome that has material basis in homozygous or compound heterozygous mutations in the DPH2 gene on chromosome 1p34.1.
Identifier: DOID:0070478
Synonyms: DEDSSH2; developmental delay with short stature, dysmorphic facial features, and sparse hair 2
Parent terms: is a diphthamide deficiency syndrome; is a Facies
Evidence codes: IAGP association of genotype and phenotype

Genes annotated directly (1):
- DPH2 (diphthamide biosynthesis 2): IAGP from OMIM; IAGP from ClinVar PMID:25741868; IAGP from ClinVar PMID:32576952
